GO term: negative regulation of protein ubiquitination
Species: Danio rerio
Database: Gene Ontology annotations
Description: Any process that stops, prevents, or reduces the frequency, rate or extent of the addition of ubiquitin groups to a protein.
Identifier: GO:0031397
Synonyms: down regulation of protein ubiquitination; down-regulation of protein ubiquitination; downregulation of protein ubiquitination
Parent terms: is a regulation of protein ubiquitination; is a negative regulation of protein modification by small protein conjugation or removal
Regulates: negatively regulates protein ubiquitination
Child terms with annotated genes: negative regulation of ubiquitin-protein transferase activity (3)
Aspect: biological process
Evidence codes: IBA biological aspect of ancestor; ISS sequence or structural similarity

Genes annotated directly (7):
- minar1 (membrane integral NOTCH2 associated receptor 1): involved in, ISS
- n4bp1 (nedd4 binding protein 1): involved in, ISS; IBA
- nxn (nucleoredoxin): involved in, ISS; IBA
- spopla (speckle type BTB/POZ protein like a): involved in, ISS
- spoplb (speckle type BTB/POZ protein like b): involved in, ISS
- svbp (small vasohibin binding protein): involved in, IBA
- ubxn1 (UBX domain protein 1): involved in, ISS; IBA

Further genes annotated to more specific terms (3):
fbxo5 mad2l2 usp44
